# factor VII deficiency

Organism: Rattus norvegicus
Source: Alliance of Genome Resources disease annotations
Evidence codes: IEA electronic annotation

A blood coagulation disease that is characterized by easy bleeding, has symptom epistaxis, bleeding of the gums, menorrhagia, and occasionally hemarthrosis, and has material basis in autosomal recessive inheritance of mutation in the F7 gene, which encodes coagulation factor VII, an important factor in the clotting cascade.

Associated genes (1):
- F7 (coagulation factor VII): implicated via orthology, IEA based on F7 (Hsa)

Identifier: DOID:2215
Synonyms: F7 deficiency; factor VII deficiencies; hypoproconvertinemia; stable deficiency
Parent terms: is a autosomal recessive disease; is a hemorrhagic disease; is a Inherited Blood Coagulation Disease; is a Coagulation Protein Disorders
